primary ovarian insufficiency 2A
Rattus norvegicus, Alliance of Genome Resources disease annotations

A primary ovarian insufficiency that has material basis in mutation in the DIAPH2 gene on chromosome Xq22.

Identifier: DOID:0080858
Synonyms: DIAPH2-RELATED CONDITION; POF2A; premature ovarian failure 2A
Parent terms: is a X-linked dominant disease; is a primary ovarian insufficiency
Evidence codes: IEA electronic annotation

Associated genes (1):
- Diaph2 (diaphanous-related formin 2): implicated via orthology, IEA based on DIAPH2 (Hsa)
